Organism: Xenopus tropicalis
Source: Alliance of Genome Resources disease annotations
Evidence codes: IEA electronic annotation

Associated genes (1):
- h3-3b (H3.3 histone B): implicated via orthology, IEA based on H3-3A (Hsa)

Disease: Bryant-Li-Bhoj neurodevelopmental syndrome 1
A Bryant-Li-Bhoj neurodevelopmental syndrome that is characterized predominantly by moderate to severe global developmental delay with impaired intellectual development, poor or absent speech, and delayed motor milestones and that has material basis in heterozygous mutation in the H3F3A gene on chromosome 1q42.
Identifier: DOID:0051011
Synonyms: BRYLIB1
Parent terms: is a Bryant-Li-Bhoj neurodevelopmental syndrome
